Disease: Hypoglycemia
Species: Homo sapiens
Database: DisGeNET, all sources
UMLS: C0020615
Class: Disease or Syndrome

Score 0.3 or more (12):
IGF2 ABCC8 SERAC1 HNF1A INS IL1B TNF CACNA1C GSR SERPINA1 PPARA SOD2

Score 0.1 to 0.3 (165):
CRH, G6PC1, GH1, GRIN2B, IGF1, PNMT, TH, INSR, KCNJ11, ACADM, HNF4A, CPT1A, HADHA, AGL, GHSR, NR3C1, HADH, PC, PCK1, PGM1, SETD2, TANGO2, DBH, EIF2S3, ETFDH,
FBP1, SLC37A4, GHR, HMGCL, MEN1, MPI, NDUFS2, NFKB2, PTEN, SLC22A5, TFAM, UQCRB, UQCRC2, EIF2AK3, ACADSB, ACAT1, ALDOB, ATP5F1D, ATP7A, AUH, BCKDHA, BCKDHB, BCS1L, CA5A, SLC25A20,
CYB561, CYP21A2, DBT, DGUOK, DLD, DPP4, ETFA, ETFB, FAH, GPC4, MTOR, GALT, GCDH, GCG, GCK, GJA1, GK, GPC3, GLI2, GLP1R, HSD17B10, HMGCS2, HRAS, KCNMA1, MPV17,
MT-ND1, MT-ND2, MT-ND3, NDUFA1, NDUFA6, NDUFB3, NDUFB9, NDUFB10, NDUFS1, NDUFS3, NDUFV1, NDUFS4, NDUFS6, NDUFS8, NDUFV2, NOTCH3, OTC, OTX2, PCCA, PCCB, PCK2, PHKA2, POMC, POU1F1, PPM1B,
PPP2R5D, PROP1, PURA, PYGL, RARB, ROBO1, SLC3A1, SLC5A2, SOX3, SLC35A2, SUCLG1, HESX1, SGPL1, CTDP1, PREPL, NR1H4, LRPPRC, APC2, WARS2, DMXL2, MLYCD, GPR161, NNT, MTO1, NDUFAF3,
ACAD9, NDUFAF4, CDON, MRPS7, SEPSECS, NDUFAF1, MRPS2, TIMMDC1, NBAS, MPC1, NDUFB11, SAMD9, RNF125, SLC52A1, PNPO, RCBTB1, FOXRED1, WDR11, TMEM126B, MCCC1, MCCC2, NSD1, NDUFAF5, EHMT1, CAMKMT,
NUBPL, COG8, LHX4, NDUFAF2, COG7, MICOS13, NDUFA11, PROKR2, ACSF3, PTF1A, GOLGA6A, NDUFS7, UQCC3, ZGLP1, KCNMA1-AS1

Score below 0.1, mostly text-mined (243):
CYP2C9, ALB, SLC2A4, ACE, DSPP, FFAR1, SI, MGAM, AKT2, SLC2A1, GLUD1, HIF1A, NPY, PRL, SST, VEGFA, ADRB2, IGFBP3, KCNH2, NFE2L2, PIK3CA, SLC2A2, SLC5A1, TXN, UCP2,
GPR119, APRT, BDNF, CPT2, GABPA, GDF1, GIP, GPT, HK1, IAPP, IL6, KDR, MFAP1, PIK3CB, PIK3CD, PIK3CG, PRKAA1, MAPK8, REN, RNH1, SHBG, SLC2A3, SELENBP1, ADIPOQ, AKT3,
TXNIP, PPP1R13L, ARFIP2, SHC3, CCHCR1, CHPT1, ANTXR2, ACADL, ACADVL, ADCY5, ADRA1A, ADRA2B, AHR, AIF1, AKT1, APOE, APP, AQP4, AQP7, ARNT, AVP, BID, BRS3, C3, CALD1,
CCND2, CD34, CD36, CD59, LRBA, CDH15, CEBPA, CHAT, CHGA, CKB, CREM, CRIP1, CRMP1, CTNNB1, CYP2C8, TIMM8A, DNMT1, ARID3A, DSC3, EDNRA, EGFR, ELAVL1, ENO1, ENO2, ERBB4,
ESRRA, F2R, F3, FBN1, FGF1, FGF2, FOS, NR5A1, GCGR, GHRH, GHRHR, GIPR, GLA, GCLC, GPER1, GPR42, GRIN1, GSK3B, GYS1, FOXA2, HNRNPC, HNRNPL, AGFG1, HTC2, IFNG,
IGFBP6, KCNQ1, KHK, KIT, LEP, LEPR, LGALS1, LIPE, LPL, SMAD3, MAFD2, MC4R, MET, NR3C2, MTHFR, NHS, NUCB2, P4HB, PECAM1, PFKFB3, ABCB1, PIK3R2, POR, POU2F1, PPARD,
PPARG, PTPA, PPY, PRKAA2, PRKAB1, PRKAR1A, PSMB9, PTHLH, RAD21, RB1, RIT2, RORC, SELP, SIAH2, ST3GAL4, SLC16A1, SLC22A1, SREBF1, SSTR4, STAR, STAT5A, STAT5B, SYK, TAP1, TCF7L2,
TGM2, TP53, TRH, UGDH, UTRN, VCAM1, CNBP, KMT2D, AAAS, MLRL, PIAS1, DENR, KHSRP, IRS2, RIPK1, SOCS3, LPAR2, SLC16A7, MTA2, KL, TMPRSS11D, H6PD, DCAF1, KMT2B, RAPGEF5,
KEAP1, FGF19, HNRNPDL, DNM1L, TUBB3, CXCR6, DEPP1, SLC39A14, DAPK2, SH3BP1, FGF21, UQCRQ, GLS2, PADI1, ERO1A, SOCS7, GAL, CRYL1, HGH1, SIRT6, WWOX, ROBO4, BNC2, VPS13C, TMEM132A,
MARCHF1, ACKR3, TIGAR, ARID1B, SEMA6A, PDIA2, FTO, DHDDS, KCNH6, RPAIN, SLC52A3, SORCS1, CPT1C, TBPL2, MIR155, MIR665, EMSLR, LOC102723407
